positive regulation of T cell tolerance induction
Rattus norvegicus, Gene Ontology annotations

Any process that activates or increases the frequency, rate, or extent of T cell tolerance induction.

Identifier: GO:0002666
Synonyms: positive regulation of T lymphocyte tolerance induction; positive regulation of T-cell tolerance induction; positive regulation of T-lymphocyte tolerance induction; up regulation of T cell tolerance induction; up-regulation of T cell tolerance induction; upregulation of T cell tolerance induction
Parent terms: is a positive regulation of tolerance induction; is a regulation of T cell tolerance induction
Regulates: positively regulates T cell tolerance induction
Child terms with annotated genes: positive regulation of T cell anergy (6); positive regulation of peripheral T cell tolerance induction (1)
Aspect: biological process
Evidence codes: ISO sequence orthology

Genes annotated directly (4):
- Foxp3 (forkhead box P3): acts upstream of or within, ISO
- Ido1 (indoleamine 2,3-dioxygenase 1): acts upstream of or within, ISO
- RT1-M3-1 (RT1 class Ib, locus M3, gene 1): involved in, ISO
- Tgfbr2 (transforming growth factor, beta receptor 2): acts upstream of or within, ISO

Further genes annotated to more specific terms (5):
Cblb Cd3e Itch Lilrb4 Nr5a2
